Organism: Drosophila melanogaster
Source: TransmiR v3, ChIP-seq

Level 1: binding at a predicted promoter (51):
dme-bantam, dme-let-7, dme-mir-10, dme-mir-100, dme-mir-1005, dme-mir-1010, dme-mir-1012, dme-mir-1015, dme-mir-10404, dme-mir-11, dme-mir-125, dme-mir-190, dme-mir-2489, dme-mir-2493, dme-mir-263a, dme-mir-2a-1, dme-mir-2a-2, dme-mir-2b-2, dme-mir-303, dme-mir-308, dme-mir-317, dme-mir-33, dme-mir-3644, dme-mir-3645, dme-mir-4912,
dme-mir-4918, dme-mir-4946, dme-mir-4949, dme-mir-4951, dme-mir-4953, dme-mir-4956, dme-mir-4957, dme-mir-4958, dme-mir-4968, dme-mir-4972, dme-mir-4975, dme-mir-4987, dme-mir-9374, dme-mir-9377, dme-mir-9379, dme-mir-9382, dme-mir-9384, dme-mir-954, dme-mir-965, dme-mir-966, dme-mir-967, dme-mir-982, dme-mir-988, dme-mir-993, dme-mir-995,
dme-mir-998

Transcription factor: Su(var)3-9 (Suppressor of variegation 3-9)
